cytoplasmic side of mitochondrial outer membrane (GO:0032473)
Rattus norvegicus, miEAA, GO Annotations indirect mature

microRNAs (1):
rno-miR-30a-5p
